Organism: Danio rerio
Source: Gene Ontology annotations
Aspect: biological process
Evidence codes: IEA electronic annotation

Genes annotated directly (1):
- lacc1 (laccase domain multifunctional purine nucleosidase 1): involved in, IEA

Further genes annotated to more specific terms (134):
abhd8a abhd8b acod1 ahsga akirin2 atad5b atm atp5if1a bcl3 bmp8a brd4 cactin cadm1a caspa caspb cav1 cd248a cd248b cgasa chadla cln8 cnbpa cnbpb cptp cxcl8a
dpp9 ecsit egln3 extl3 fadd fem1a fndc4a fndc4b fxr1 galnt3 gch1 ggt1a gpatch3 gpsm3 gramd4a gramd4b grp hmox1a ifi35 ifnphi1 il10 il15l il16 illr3 irf1b
lats2 lgr4 mapk8b marchf8 mavs metrnla mettl3 myd88 n4bp1 nek7 ninj1 nlrc3l nlrp1 nlrp3 nlrx1 nod1 nr1h3 nr1h5 otop1 otud4 parp1 parp14rs1 parp9 pias4a pik3r6b
ptger4b pycard rasgrp4 rnf115b rnf185 samhd1a sarm1 sema7a setd6 si:ch1073-376c22.1 si:ch211-170d8.8 si:ch211-214p13.9 si:ch211-215k15.4 si:ch73-236c18.8 si:ch73-236c18.9 si:ch73-359m17.2 si:dkey-10c21.1 si:dkey-222h21.12 si:dkey-237j10.2 si:dkey-92i15.4 slc15a2 spata2 spint1a sting1 stmp1
supt5h tirap tlr2 tlr20.2 tlr20f tlr21 tlr22 tlr4al tlr4ba tlr4bb tlr5a tlr8b tlr9 tmsb tnfaip3 tnfaip6 tnfaip8l2a tnfaip8l2b trim33l ttc1 uacaa uba1 ufl1 usp4 ythdf2
zdhhc1 zdhhc12a zdhhc12b zdhhc18a zdhhc18b zdhhc5a zdhhc5b zdhhc9 zmp:0000000936

GO term: regulation of defense response
Any process that modulates the frequency, rate or extent of a defense response.
Identifier: GO:0031347
Parent terms: is a regulation of response to stress
Regulates: regulates defense response
Child terms with annotated genes: regulation of antimicrobial humoral response (1); regulation of cellular defense response (3); negative regulation of defense response (30); positive regulation of defense response (53); regulation of innate immune response (86); regulation of defense response to virus (9); regulation of inflammatory response (50); regulation of behavioral fear response (1)
